# Tfap2d (transcription factor AP-2, delta)

Organism: Mus musculus
Source: RegNetwork

Targets (3):
Ash2l Tfap2a Tfap2d
